SEMA3A (Homo sapiens): relations recorded in MSigDB transcription factor motif sets

SEMA3A has its expression controlled by BPTF; CEBPA; CEBPD; FOXA1; FOXJ1; FOXJ2; FOXM1; FOXO3; FOXO4; GATA4; HNF1A; HSF1; IRF1; LEF1; LHX3; MTF1; NR3C1; ONECUT1; PAX2; PAX3; PAX4; PGR; PITX2; POU1F1; POU2F1.
SEMA3A has its expression controlled by POU3F2; PPARA; PRRX2; RORA; SOX5; TCF3; VSX1; ZEB1; ZNF384.